Organism: Homo sapiens
Source: DisGeNET, all sources
Class: Disease or Syndrome

Score 0.3 or more (1):
KCNJ13

Score 0.1 to 0.3 (1):
GIGYF2

Score below 0.1, mostly text-mined (13):
IL1RN, COL2A1, VCAN, CYP2J2, GDF2, IL1B, IL1R1, KDR, NEFL, SERPINA5, HTRA1, TGFB1, CAPN10

Disease: Snowflake vitreoretinal degeneration
UMLS: C1860405
